# chondrosarcoma cell

Organism: Homo sapiens
Source: TISSUES (Jensen lab), knowledge channel; confidence from 1 to 5
Aspect: BrendaTissueOBO

Chondrosarcoma is a malignant tumor derived from cartilage cells or their precursors, but lacking direct osteoid formation; it occurs predominantly in the pelvis, femur, and shoulder girdle in middle-aged to older adults. It may be primary, arising from cartilage cells, or secondary to a pre-existing benign lesion.

Genes annotated directly: confidence 4, UniProtKB-RC (38):
- ACOT12 (acyl-CoA thioesterase 12)
- ARHGAP24 (Rho GTPase activating protein 24)
- ARSJ (arylsulfatase family member J)
- B4GALT2 (beta-1,4-galactosyltransferase 2)
- CCDC80 (coiled-coil domain containing 80)
- CCT8 (chaperonin containing TCP1 subunit 8)
- CDCA2 (cell division cycle associated 2)
- CNMD (chondromodulin)
- DDX24 (DEAD-box helicase 24)
- ETFA (electron transfer flavoprotein subunit alpha)
- FAM13A (family with sequence similarity 13 member A)
- FOXD4 (forkhead box D4)
- FOXF1 (forkhead box F1)
- GALNT16 (polypeptide N-acetylgalactosaminyltransferase 16)
- GJC2 (gap junction protein gamma 2)
- HELQ (helicase, POLQ like)
- HNRNPC (heterogeneous nuclear ribonucleoprotein C)
- ITM2C (integral membrane protein 2C)
- MCTS1 (MCTS1 re-initiation and release factor)
- NGRN (neugrin, neurite outgrowth associated)
- NPTX1 (neuronal pentraxin 1)
- PAMR1 (peptidase domain containing associated with muscle regeneration 1)
- PDZD11 (PDZ domain containing 11)
- PRMT2 (protein arginine methyltransferase 2)
- PRRT3 (proline rich transmembrane protein 3)
- PXDN (peroxidasin)
- QSOX1 (quiescin sulfhydryl oxidase 1)
- RAP1B (RAP1B, member of RAS oncogene family)
- RILPL1 (Rab interacting lysosomal protein like 1)
- SERPINB6 (serpin family B member 6)
- SH3D19 (SH3 domain containing 19)
- SLC25A25 (solute carrier family 25 member 25)
- SYTL3 (synaptotagmin like 3)
- TMEM119 (transmembrane protein 119)
- XYLT2 (xylosyltransferase 2)
- ZNF211 (zinc finger protein 211)
- ZNF429 (zinc finger protein 429)
- ZNF628 (zinc finger protein 628)

Identifier: BTO:0000250
Parent terms: is a bone cancer cell; is a sarcoma cell
